# Central Areolar Choroidal Sclerosis

Organism: Homo sapiens
Source: Harmonizome dataset DisGeNET Gene-Disease Associations
Set type: disease
Association: gene-disease associations curated from genetic association studies
Measurement: genetic association by data aggregation from genome-wide association and other genetic association studies

Genes (9):
- CDHR1 (cadherin related family member 1)
- GUCA1A (guanylate cyclase activator 1A)
- GUCY2D (guanylate cyclase 2D, retinal)
- PLXNA2 (plexin A2)
- PRPH (peripherin)
- PRPH2 (peripherin 2)
- TIMP3 (TIMP metallopeptidase inhibitor 3)
- TP53 (tumor protein p53)
- TST (thiosulfate sulfurtransferase)

Link: https://www.disgenet.org/browser/0/1/0/C1536451
